GO term: methionine transport
Species: Rattus norvegicus
Database: Gene Ontology annotations
Description: The directed movement of methionine, 2-amino-4-(methylthio)butanoic acid, into, out of or within a cell, or between cells, by means of some agent such as a transporter or pore.
Identifier: GO:0015821
Parent terms: is a sulfur amino acid transport; is a amino acid transport
Aspect: biological process
Evidence codes: IEA electronic annotation; ISO sequence orthology

Genes annotated directly (3):
- Slc3a2 (solute carrier family 3 member 2): involved in, ISO
- Slc43a2 (solute carrier family 43 member 2): involved in, ISO
- Slc7a5 (solute carrier family 7 member 5): involved in, IEA; ISO
